# impaired wound healing

Organism: Mus musculus
Source: Mouse Genome Informatics, Mammalian Phenotype annotations of single-gene genotypes

reduced ability or inability to self-repair and close wounds

Genes whose perturbation gives this phenotype (40):
- Aebp1 (AE binding protein 1): Aebp1<tm1Mdl>/Aebp1<tm1Mdl> PMID:11438679
- Ankrd1 (ankyrin repeat domain 1): Ankrd1<tm1.2Jmda>/Ankrd1<tm1.2Jmda> PMID:25452119; Ankrd1<tm1.2Jmda>/Ankrd1<+> PMID:25452119
- Arhgap1 (Rho GTPase activating protein 1): Arhgap1<tm1Yizh>/Arhgap1<tm1Yizh> PMID:17227869
- Arpc3 (actin related protein 2/3 complex, subunit 3): Arpc3<Gt(XG476)Byg>/Arpc3<Gt(XG476)Byg> PMID:22492726
- Bmal1 (basic helix-loop-helix ARNT like 1): Bmal1<tm1Bra>/Bmal1<tm1Bra> PMID:23267082
- Bub1b (BUB1B, mitotic checkpoint serine/threonine kinase): Bub1b<tm1Jvd>/Bub1b<tm1Jvd> PMID:15208629
- Cav1 (caveolin 1, caveolae protein): Cav1<tm1Mls>/Cav1<tm1Mls> PMID:17517963
- Ccdc88c (coiled-coil domain containing 88C): Ccdc88c<tm1Mat>/Ccdc88c<tm1Mat> PMID:22643886
- Cd44 (CD44 antigen): Cd44<tm1Hbg>/Cd44<tm1Hbg> PMID:18250474
- Cmah (cytidine monophospho-N-acetylneuraminic acid hydroxylase): Cmah<tm1Ykoz>/Cmah<tm1Ykoz> PMID:17420276
- Cpb2 (carboxypeptidase B2): Cpb2<tm1Jcmm>/Cpb2<tm1Jcmm> PMID:14521589
- Cplane1 (ciliogenesis and planar polarity effector 1): Cplane1<b2b012Clo>/Cplane1<b2b012Clo> PMID:25877302
- Daam1 (dishevelled associated activator of morphogenesis 1): Daam1<Gt(RRT390)Byg>/Daam1<Gt(RRT390)Byg> PMID:21177343
- Fn1 (fibronectin 1): Fn1<tm2Feb>/Fn1<tm2Feb> PMID:12847088
- Gab1 (growth factor receptor bound protein 2-associated protein 1): Gab1<tm4Wbm>/Gab1<tm4Wbm> PMID:17881575
- Gipc1 (GIPC PDZ domain containing family, member 1): Gipc1<Gt(OST93079)Lex>/Gipc1<Gt(OST93079)Lex> PMID:16740480
- Gpa33 (glycoprotein A33 transmembrane): Gpa33<tm1Jkhh>/Gpa33<tm1Jkhh> PMID:19856415
- Gt(ROSA)26Sor (gene trap ROSA 26, Philippe Soriano): Gt(ROSA)26Sor<tm1.1(FLII)Hdc>/Gt(ROSA)26Sor<tm1.1(FLII)Hdc> PMID:21786402
- Hspb1 (heat shock protein family B (small) member 1): Hspb1<tm1.1Jdn>/Hspb1<tm1.1Jdn> PMID:24143227
- Il6 (interleukin 6): Il6<tm1Kopf>/Il6<tm1Kopf> PMID:20483735
- Krt15 (keratin 15): Krt15<tm1(KOMP)Vlcg>/Krt15<tm1(KOMP)Vlcg> PMID:28481227
- Lpp (LIM domain containing preferred translocation partner in lipoma): Lpp<tm1Wjmv>/Lpp<tm1Wjmv> PMID:19111675
- Mmp7 (matrix metallopeptidase 7): Mmp7<tm1Lmm>/Mmp7<tm1Lmm> PMID:9769324
- Nbeal2 (neurobeachin-like 2): Nbeal2<tm1Lex>/Nbeal2<tm1Lex> PMID:23863626
- Ncoa6 (nuclear receptor coactivator 6): Ncoa6<tm1Hhs>/Ncoa6<+> PMID:15143190
- Nlrp6 (NLR family, pyrin domain containing 6): Nlrp6<tm1Macha>/Nlrp6<tm1Macha> PMID:21593405
- Nono (non-POU-domain-containing, octamer binding protein): Nono<Gt(YHA266)Byg>/Y PMID:23267082
- Nox1 (NADPH oxidase 1): Nox1<tm1Cyn>/Y PMID:23749776
- Plec (plectin): Plec<tm3Gwi>/Plec<tm3Gwi> PMID:16344482
- Plet1 (placenta expressed transcript 1): Plet1<em1Yhh>/Plet1<em1Yhh> PMID:29070673
- Plg (plasminogen): Plg<tm1Jld>/Plg<tm1Jld> PMID:8612226; Plg<tm1Jld>/Plg<tm1Jld> PMID:8929539
- Ppm1a (protein phosphatase 1A, magnesium dependent, alpha isoform): Ppm1a<tm1.2Lavi>/Ppm1a<tm1.2Lavi> PMID:25196308
- Prkch (protein kinase C, eta): Prkch<tm1Cda>/Prkch<tm1Cda> PMID:12750259
- Sdc4 (syndecan 4): Sdc4<tm1Goe>/Sdc4<tm1Goe> PMID:11160142; Sdc4<tm1Goe>/Sdc4<+> PMID:11160142
- Slpi (secretory leukocyte peptidase inhibitor): Slpi<tm1Smw>/Slpi<tm1Smw> PMID:11017147
- Thbs4 (thrombospondin 4): Thbs4<tm1Dgen>/Thbs4<tm1Dgen> PMID:26139464
- Tincr (TINCR ubiquitin domain containing): Tincr<em1Kei>/Tincr<em1Kei> PMID:34351912
- Tpm2 (tropomyosin 2, beta): Tpm2<em1Eku>/Tpm2<+> PMID:29510160
- Trp63 (transformation related protein 63): Trp63<tm1.1Elrf>/Trp63<tm1.1Elrf> PMID:19570515
- Vil1 (villin 1): Vil1<tm1Syr>/Vil1<tm1Syr> PMID:10459016

Identifier: MP:0001792
Synonyms: impaired wound repair
Parent terms: is a abnormal wound healing
